# EIF4E2

Organism: Homo sapiens
Source: Enrichr library BioPlex 2017
Set type: proteins that physically interact with the named protein or belong to its complex
Resource: http://bioplex.hms.harvard.edu/

Genes (21):
- C10orf88 (chromosome 10 open reading frame 88)
- C6orf141 (chromosome 6 open reading frame 141)
- CAPN13 (calpain 13)
- CDC16 (cell division cycle 16)
- CELA1 (chymotrypsin like elastase 1)
- DUSP22 (dual specificity phosphatase 22)
- EIF3F (eukaryotic translation initiation factor 3 subunit F)
- EIF4EBP2 (eukaryotic translation initiation factor 4E binding protein 2)
- EIF4ENIF1 (eukaryotic translation initiation factor 4E nuclear import factor 1)
- GIGYF1 (GRB10 interacting GYF protein 1)
- GIGYF2 (GRB10 interacting GYF protein 2)
- HOMER3 (homer scaffold protein 3)
- HTRA4 (HtrA serine peptidase 4)
- IL17RA (interleukin 17 receptor A)
- P4HA2 (prolyl 4-hydroxylase subunit alpha 2)
- POMGNT2 (protein O-linked mannose N-acetylglucosaminyltransferase 2 (beta 1,4-))
- SPRTN (SprT-like N-terminal domain)
- TARS1 (threonyl-tRNA synthetase 1)
- TARS3 (threonyl-tRNA synthetase 3)
- TGM5 (transglutaminase 5)
- WDR83 (WD repeat domain 83)
